C-4 methylsterol oxidase activity
Macaca mulatta, Gene Ontology annotations

Catalysis of the reaction: 4,4-dimethyl-5alpha-cholest-7-en-3beta-ol + 6 Fe(II)-[cytochrome b5] + 5 H+ + 3 O2 = 4alpha-carboxy-4beta-methyl-5alpha-cholest-7-ene-3beta-ol + 6 Fe(III)-[cytochrome b5] + 4 H2O.

Identifier: GO:0000254
Synonyms: 4-methylsterol oxidase activity
Parent terms: is a oxidoreductase activity, acting on paired donors, with incorporation or reduction of molecular oxygen, another compound as one donor, and incorporation of one atom of oxygen
Aspect: molecular function
Evidence codes: IBA biological aspect of ancestor; IEA electronic annotation

Genes annotated directly (3):
- CH25H (cholesterol 25-hydroxylase): enables, IBA
- FAXDC2 (fatty acid hydroxylase domain containing 2): enables, IBA
- MSMO1 (methylsterol monooxygenase 1): enables, IBA; IEA
